Gene list: positive regulation of phosphate metabolic process
Species: Homo sapiens
Database: Harmonizome dataset GO Biological Process Annotations 2025
Description: Any process that activates or increases the frequency, rate or extent of the chemical reactions and pathways involving phosphates. (Gene Ontology, GO_0045937)
Link: http://amigo.geneontology.org/amigo/term/GO:0045937
Set type: biological process
Association: gene-biological process associations from curated gene annotations
Measurement: association by literature curation

Genes (24):
ANG, AREG, AVPR1B, BCL10, CD244, DHX34, DSCAM, EGF, EGFR, EREG, FZD7, GLMN, GRB10, IFNG, ITGA6, KCTD20, PTH1R, PTRH2, ROCK1, S100A9, SDCBP, SNCA, SRC, THBS1
